microRNA set: Myc
Species: Mus musculus
Database: miEAA, miRTarBase mature

microRNAs (5):
- mmu-miR-451a
- mmu-miR-709
- mmu-miR-122-5p
- mmu-miR-449a-5p
- mmu-let-7c-5p
